# Congenital Mydriasis

Organism: Homo sapiens
Source: Rat Genome Database disease ontology annotations
Evidence codes: IAGP association of genotype and phenotype

Genes annotated directly (1):
- ITPR1 (inositol 1,4,5-trisphosphate receptor type 1): IAGP from ClinVar PMID:25741868

Further genes annotated to more specific terms (2):
- ACTA2-AS1 (ACTA2 antisense RNA 1)
- ACTA2 (actin alpha 2, smooth muscle)

Identifier: DOID:9002120
Parent terms: is a Hereditary Eye Diseases; is a Mydriasis
Child terms with annotated genes: Multisystemic Smooth Muscle Dysfunction Syndrome (2)
